# habituation (GO:0046959)

Organism: Drosophila melanogaster
Source: FlyEnrichr library GO Biological Process GeneRIF Predicted zscore
Set type: genes predicted for the term from their co-expression with genes already linked to it

Genes (128):
2mit, 5-HT2B, Ace, Actbeta, Alk, Ank2, AP-2alpha, Aplip1, Appl, Asx, Atpalpha, bchs, boss, brp, bs, Ca-alpha1D, cac, Cadps, Calx, CanA1, CASK, chn, Cow, cpo, cpx,
csw, ct, Dab, dlg1, dnc, dnr1, Dop1R1, DopEcR, Dscam2, eIF4EHP, elav, EndoA, eys, Fife, flfl, fred, ftz-f1, Fur1, futsch, Galphao, Gfrl, Ggamma1, GluClalpha, hiw, hppy,
Hs3st-A, Ir84a, jeb, Khc-73, lap, Lar, LIMK1, mbl, mei-P26, mGluR, Mhcl, Mob2, mon2, na, NaCP60E, Nep3, Nf1, Nlg2, Nlg3, Nmdar1, nompC, norpA, Nrx-1, nSyb, nwk,
Oamb, oc, Octalpha2R, pan, Pdp1, pHCl-1, Pi4KIIIalpha, Piezo, Pka-C1, Plc21C, ps, qvr, Rab3, Rbfox1, Rbp, rdgB, Rdl, Rh7, RhoGAP100F, rtp, rut, RyR, Schip1, sdt, Sema1a,
sgg, Sh, shakB, Shal, shi, shot, side, Sik2, siz, sky, slo, spir, syd, Synj, Syt1, Syt4, Syx1A, tay, Ten-a, ths, tow, Tusp, tutl, unc-104, unc-13,
unc79, unc80, Vav
